Set: 11406539-table4
Species: Homo sapiens
Database: Harmonizome dataset GeneSigDB Published Gene Signatures
Study: PMID:11406539
Link: http://genesigdb.org/genesigdb/signaturedetail.jsp?signatureId=11406539-table4
Set type: PubMedID
Association: gene-PubMedID associations by PubMedID of publication reporting gene signature
Measurement: association by data aggregation

Genes (8):
HTR5BP SOD1 GSTM1 CLU CFL1 MMP7 MGST1 KCNJ11
